microRNA set: heterophilic cell-cell adhesion via plasma membrane cell adhesion molecules (GO:0007157)
Species: Rattus norvegicus
Database: miEAA, GO Annotations indirect mature

microRNAs (1):
- rno-miR-21-3p
